GO term: peptidyl-hypusine biosynthetic process
Species: Nakaseomyces glabratus CBS 138
Database: Gene Ontology annotations
Description: The modification of peptidyl-lysine to form hypusine, peptidyl-N6-(4-amino-2-hydroxybutyl)-L-lysine, an unusual amino acid synthesized post-translationally.
Identifier: GO:0008612
Synonyms: hypusine anabolism; hypusine anabolism from peptidyl-lysine; hypusine biosynthesis; hypusine biosynthetic process; hypusine biosynthetic process from peptidyl-lysine; hypusine formation
Parent terms: is a biosynthetic process; is a protein maturation
Aspect: biological process
Evidence codes: IEA electronic annotation

Genes annotated directly (1):
- DYS1 (deoxyhypusine synthase): acts upstream of or within, IEA
